GO term: regulation of establishment or maintenance of cell polarity
Species: Sus scrofa
Database: Gene Ontology annotations
Description: Any process that modulates the frequency, rate or extent of the specification, formation or maintenance of anisotropic intracellular organization or cell growth patterns.
Identifier: GO:0032878
Parent terms: is a regulation of cellular process
Regulates: regulates establishment or maintenance of cell polarity
Child terms with annotated genes: regulation of establishment of cell polarity (11)
Aspect: biological process
Evidence codes: IBA biological aspect of ancestor; IEA electronic annotation

Genes annotated directly (2):
- LLGL2 (LLGL scribble cell polarity complex component 2): involved in, IBA; IEA
- TEK (TEK receptor tyrosine kinase): involved in, IEA

Further genes annotated to more specific terms (11):
RACK1 ARFGEF1 KANK1 KRIT1 DOCK8 ABL1 SHTN1 KIF20B FLOT2 PLEKHG3 CDH5
